Organism: Danio rerio
Source: Alliance of Genome Resources disease annotations
Evidence codes: IEA electronic annotation

Associated genes (2):
- tlr2 (toll-like receptor 2): marker via orthology, IEA based on TLR2 (Hsa)
- muc5d (mucin 5d): marker via orthology, IEA based on MUC5AC (Hsa)

Further genes annotated to more specific terms (6):
- tnfb (tumor necrosis factor b (TNF superfamily, member 2))
- maml1 (mastermind-like transcriptional coactivator 1)
- ccr2 (C-C motif chemokine receptor 2)
- tnfa (tumor necrosis factor a (TNF superfamily, member 2))
- il6 (interleukin 6 (interferon, beta 2))
- ccr11.1 (chemokine (C-C motif) receptor 11.1)

Disease: keratoconjunctivitis
Simultaneous inflammation of the cornea and conjunctiva.
Identifier: DOID:9368
Parent terms: is a keratitis; is a conjunctivitis
Child terms with annotated genes: keratoconjunctivitis sicca (6)
